# MYCN (MYCN proto-oncogene, bHLH transcription factor)

Organism: Homo sapiens
Source: ChEA3, GTEx co-expression library
Content: the 300 genes whose expression follows the factor's most closely across GTEx samples

Co-expressed genes (300):
MYCNOS GAL3ST1 FA2H SECISBP2L SOX8 LHPP PLLP SH3TC2 SOX10 S100B RTKN ABCA2 LINC01978 CADM4 MARCKSL1 IL1RAPL1 ZNF536 SVIP SEC14L5 RBM11 CNP FMNL2 MAPK8IP1 NKAIN2 MVB12B
ABHD12 PEX5L TTYH2 PMP2 LINC00609 LMTK1 TRIM2 CHADL DTNB TMPRSS5 LINC02473 ENPP6 ARHGAP39 FUT8 QKI SLC25A48 UGT8 ASPA MBP GRID1 MAG SH3TC2-DT PRRG3 NKX6-2 TAFA5
TMEM151A KCNMB4 GPM6B SLITRK2 C12orf76 ATP8A1 PSRC1 FAM178B B3GAT1 BCAS1 BDNF-AS SEPTIN8 SORCS2 FAHD2CP PLP1 LINC00639 CMTM5 GACAT3 LMCD1-AS1 LINC03122 LINC01310 PACS2 ADD3 HCG23 LRRC8B
PLEKHB1 HSPA12A IGSF11 SLC48A1 PAQR6 MYRF FEZ1 SHC4 ARHGEF37 FGF1 AFAP1L2 SLAIN1 EXTL1 KIF19 PRR18 MTURN LINC01102 CMTM4 CCDC160 GPR62 RUFY3 LINC01630 KLHL32 CARNS1 MOG
TMTC4 ELMO1 MAP7 CNTN2 DTX4 RFTN2 MOBP GPR37 APLP1 HAPLN2 CLDND1 STMN4 CAHM PAQR8 ZNF664 ENOPH1 ERMN STOX2 TSC22D4 TMEM144 LLGL1 LCTL LINC01608 TMEM278 AGPAT4
KIF13B NEK1 ADARB2 RASGRF2-AS1 PLEKHH1 NCAM2 LINC01877 PAQR4 DNAJB2 USP46 BMP7 LGI3 C10orf90 SEMA3B TMEM229A ENTPD2 GJC2 PAPSS1 POLR2F VXN INF2 LRRC4C PTPDC1 POU3F2 ATAT1
SLC44A1 GMFB OLIG2 LINC01445 PKP4 KIAA1755 NKX2-2 CNTNAP4 PAAF1 SNX24 KRT35 DSCAML1 NRBP2 PDE6B GDF1 KCNK12 NIPA1 RAP1GDS1 TRAM1L1 TBCB SPOCK3 EEIG1 DCLK3 DPYSL5 RNF220
FAM171A1 TMEM132B TUBA1A TMEFF1 DRP2 SIRT2 COL9A3 FAM221A SLC35F1 STMN1 NCMAP MTMR10 CLIP2 DYNC1LI2 TMC7 TMEM235 LINC01315 CNDP1 SYNJ2 ZNF708 ANKRD65 PAFAH1B2 PEA15 BMP8B NLGN3
OLIG1 SALL1 SHTN1 RAPGEF5 CHL1 MDGA2 IQCK SLC5A11 NORAD CLDN19 C1QL1 TRIM41 ARHGAP12 SLITRK5 TP53INP2 GPRC5B ITGB8 EPB41L2 KRT32 C18orf32 LMBRD1 PRX SH3GL3 EPHA5-AS1 TMOD2
CDK18 UBL3 RAB40B KCNJ10 LINC02226 ZEB2 CELSR2 FGFR2 LANCL1 EGFL8 IGSF8 KRT28 WWOX KANK4 RASGRF2 SEMA5A LRRC63 PCDH9 FRMD5 CHKA KIF6 IGIP PLPPR1 TMTC2 PPP2CB
NACAD SNORC APP NCAM1 TBC1D12 NTM-AS1 OR6B3 ANLN SLC35A5 SORCS1 LINC01103 PMP22 PRRG1 RNF13 AGAP1 OR6B2 SCD5 SLCO1A2 CNTF KRT27 NAPEPLD ANKS1B PLXNB3 ATP1B1 GET1
PACC1 SPTBN1 TJP1 YWHAE PPP1R9A ZNF326 ADORA1 DDR1 CLCN3 KRT82 CASC2 KRT71 SESN3 ARHGEF10 MOB3B PCYT1B OMG RNF170 NIM1K NDRG2 ZCCHC17 LY6G6D LYPD6 RAB11FIP4 KCNIP3
